Organism: Homo sapiens
Source: Harmonizome dataset COMPARTMENTS Text-mining Protein Localization Evidence Scores 2025
Set type: cellular component
Association: protein-cellular component associations from automated text-mining of biomedical literature
Measurement: association by text-mining

Genes (1000):
RAB5A, ARF6, ANKFY1, EEA1, CDC42, SNX5, RAB34, PKN1, LAMP1, DNM2, PIKFYVE, AKT1, FBF1, EGF, PIK3CG, PIK3CA, PIK3CB, CLSTN1, RAB11A, CTBP1, CAV1, SRC, RAB21, RAB20, OCRL,
PLEKHF2, PIK3C3, RHOA, CLTC, RAB8A, EPS15, CLTCL1, EGFR, APPL1, WAS, SNX1, RAB4A, PLEK2, WASL, PLEK, HRAS, MTOR, TFRC, ARF1, MYH14, ARHGAP26, RAB35, RHOG, CARMIL1, SNX9,
DNAH8, PTEN, INPP5B, MTMR6, MCOLN1, RABGEF1, PLEKHA1, ALS2, RAB7A, NF1, SYNGAP1, BRK1, USP6NL, RABIF, AMPH, OCLN, DOCK1, CYRIA, BIN1, LAMP2, FN1, TIAM1, ATG5, PI3, CLDN5,
FCGRT, ATG7, HCLS1, RAB10, CTSS, CFL2, INPPL1, CSF1, LGALS3, CTTN, VPS72, CBL, ULK1, TJP1, PXDNL, DNM1, SNAP91, TLR4, INS, INPP4B, EPN2, PLD2, CD63, ABI1, ARHGEF26,
SWAP70, RABEP1, CD209, C1D, SNX2, WASF2, SNX33, CTSB, CD4, AXL, EPN3, NPC1, TPCN2, PACC1, CD8A, RAB13, CTSD, RIN1, CAVIN1, TP53, NRAS, INPP5D, ERBB2, PLCD1, IFNG,
SLC9A1, CYTH2, MYO1B, ATG16L1, DNAJC5, LGALS8, ANXA2, CD44, RAB5C, FLOT1, INPP4A, EZR, IL1B, RBSN, RNASE1, GAPDH, ERVW-1, TJP2, MYO5B, BECN1, SNX18, RAB7B, IL6, RAB8B, LY75-CD302,
TJP3, CSF2, MAPK3, CTSL, SLCO6A1, CYRIB, GIT1, EHBP1L1, EHD1, TNF, MICALL1, PDGFRB, SYNJ1, VAV1, PECAM1, RAB27A, ATG13, MYC, ANXA7, SCARB2, TFEB, WDFY2, ICAM1, CORO1A, CASR,
EPHA2, LRRC8A, FDX1, CCR5, FBXL15, SYK, EHD3, SCARB1, SLC7A11, CARMIL2, SLC7A5, ANXA5, RALGDS, NTRK1, GOLPH3, SDC1, CXCR4, GABARAPL1, GABARAPL2, WASF1, SPAG9, MCF2, CCL2, RAB5B, CD86,
SLC11A1, FZR1, RAB22A, SEPTIN6, SLC2A1, SPI1, ATP12A, ATP4A, TIMD4, TSG101, CTNNB1, PXDN, CASP3, VCL, FIG4, VPS35, FLNA, VAMP8, SLC1A5, ACTN4, LDLR, RCC1, MYO1E, RUBCN, TLN1,
DGKZ, CSK, TPCN1, GRB2, MYO1F, RAB3IP, VAMP3, CD46, RB1CC1, CDH5, MAPK8IP3, CD36, CD80, IL10, RAB31, CD34, NRP1, CAV2, CYBB, IL2, FURIN, CYTH3, RHEB, TSC2, MTMR9,
EPS15L1, STX3, GTPBP1, UVRAG, METAP1, STX4, VAV2, APOE, MYO5A, SEC22B, MAP1LC3B, IL4, AGFG1, ITSN1, SERPINE2, EPN1, TLN2, ATG12, SQSTM1, KNG1, MFSD2A, RALA, ACAP2, RPS6KB1, SNX3,
PLCG1, CLEC4M, SNCA, MYO1A, VASP, CLDN1, EHD2, SYNJ2, GAS6, TLR2, SEPTIN9, TGFB1, CALCOCO2, ITIH4, VPS4A, RAC2, AHNAK, ATP6V1B2, CASP1, SNX32, RASAL3, APP, CSF1R, CLDN7, VCAM1,
CCL5, FLOT2, CXADR, BTK, ATG3, CD81, ITSN2, CYTH1, EEIG2, ITGAM, VAMP7, FCGR1A, RHOC, ASNS, WASHC2C, ITGB1, NGF, RAPH1, PICALM, SNX6, FNBP1, PFN1, EFNA2, RAB14, CD40,
SLC2A4, IQGAP1, KDR, HSPA8, LRPAP1, ITGAX, CDH17, TBC1D2, BCL2, ARHGDIA, MYO5C, ARHGEF7, HIF1A, IFNB1, ABCB1, PFN4, CXCL8, PFN3, LYN, SERPINA4, SH3GL1, CD274, CD47, STX17, MMP9,
TRIM16, VPS26A, EHBP1, ROCK1, RAB43, CD59, GP2, JUN, CLEC7A, CIB1, ERVFRD-1, CALR, SCIMP, ABCG2, CARMIL3, CRK, STAB2, SNAP23, LRRC8D, SYTL1, EHD4, CIDEB, JMJD6, HSP90AB1, HSP90AA1,
APPL2, SLC38A9, MROH1, ARAP1, DNAJC6, LRRK2, AGER, RAB24, CXCL12, ARL8B, SGSM3, MRC1, CD9, MAP2K4, TGOLN2, FCGR3B, MFGE8, ANXA8L1, FCGR2A, VTN, TLR9, BRAF, ARPC2, SNX8, SH3KBP1,
RAB27B, MEOX2, LOC124905743, IL18, F11R, WIPI2, SLC11A2, TLR3, ERV3-1, FLNC, ARFIP2, IFI30, SH3GL2, MSN, RAB38, HGS, VPS29, PTPRC, UBAP2, MAP2K1, CANX, FLNB, MAP1LC3A, EPS8, PTK2,
OR5H15, TYRO3, SMPD1, BCAR1, MCOLN2, MYD88, FCGR2B, IGF1R, DAB2, SHH, BSG, CD55, CLCN7, ASAP1, PRNP, MDM2, ACKR5, RAB11FIP3, STAT3, PROM1, PRICKLE1, CD82, FSCN1, GLS2, NEXN,
NFKB1, FUCA2, RDX, SLC15A4, ARF3, SNX4, SCIN, FYN, ARFGAP1, RPIA, HLA-DMA, EIF2AK4, ASPG, GLB1, PLEKHM2, GSN, SOS1, CGN, PIK3R4, ANXA1, PSD4, IL1A, EXOC7, RAB6A, SLC38A2,
HSPA4, RAB3IL1, ARHGAP25, CAV3, RIPK1, PHGDH, DIAPH2, VAC14, ST8SIA2, RIGI, SNX7, MTM1, MAPK1, WNT3A, INSR, SLC6A4, SOD1, NF2, ACAP1, MAP1S, SLTM, ADGRB1, ICAM3, FOLR3, CD163,
HIP1R, STK11, MTMR2, PTGES2, LRRC8B, NOD1, ARHGEF6, VWF, SNX27, LRRC8C, MTMR4, CDH2, INPP5J, ARHGAP12, SNX17, PIK3R5, GPR31, TSPAN7, MLKL, OR2G3, GGA3, BCL2L1, IFITM3, CD74, CYCS,
IZUMO1R, MAPT, ATG101, KCNN4, SLC3A2, BACE1, CD68, LRP6, GFPT1, RILPL1, SNX21, GABARAP, IFNA1, SHC3, IRF3, CLINT1, CYFIP2, S100A10, RHOB, CXCL10, KRT8, CD276, CD83, FGF7, PCSK9,
NANOS3, TYMS, RAB25, RIPK3, IL13, HDAC6, PREX1, CALM3, ATG4B, LOX, SPMIP8, SLC4A7, SSH1, STAM2, LDHA, RAB32, FCHO1, FYCO1, PRKACG, MITF, RAB11FIP2, CCR7, TBC1D5, TXN2, PRKCA,
PRKACB, TMEM59, RAB23, GRID1, ARHGAP1, SIGLEC1, SLC16A1, SH3BP4, PLEKHA3, SEPTIN11, GSK3B, FOLR2, RAB37, MAP1B, TFE3, GLMP, MUC1, MARVELD2, RHOD, IGF2R, STAB1, TMC6, CCL19, CAVIN2, CLEC4G,
LRRC8E, FGF10, SEMA3A, H2BC21, GAPVD1, BAIAP2, SLC2A3, SPART, CALML6, CALML4, CORO2A, PI4KB, PLCG2, CALML3, CALML5, OR6M1, FGF17, ADAP1, FGF18, CAVIN4, FGF5, SNAP29, IDO1, RAB3D, DBNL,
FBXO27, LIMK1, RAB9A, AP2A1, RPTOR, PARP1, GOLGA2, FGF22, C3, FGF16, FGF6, PRAC1, LYVE1, FGF20, RAB12, MMP2, TRIP10, NLRP3, CD151, GFPT2, CASP9, DEF6, LTF, FGF3, VAMP2,
PPIA, RALB, SLIT2, BLTP3B, SGK1, FGF4, PACSIN1, PRKCSH, CLCN5, VPS39, CCL3, PACSIN2, ACTN1, FGF9, CCR2, CX3CR1, RAP2B, ATP6V0D1, PLEKHF1, SIRPA, PIK3R2, GLUL, PLGRKT, OR8K5, ERBB3,
CHMP6, THY1, SEPTIN7, AFDN, ACOD1, FOLH1, FGF8, SLC38A5, MPPE1, CD2AP, ACLY, SMAD4, TNK2, RPS6, SEC61A1, TAC1, PIK3R1, OSTM1, OR2L2, EEIG1, ATG14, BST2, SEPTIN3, LNX1, OPTN,
PRODH, MARCKS, SDCBP, DHFR2, RGL2, EIF2AK3, PRKCZ, USP6, ABI2, FASN, CD300C, ATP6V1B1, NEDD4, RAB2A, CD19, GFAP, TCHP, IGF1, NOD2, EIF4EBP1, LEP, TINAGL1, CD207, OR5AR1, S100G,
RIPK2, YKT6, PIP5K1C, SLC15A3, ACE2, NUMB, TLR7, HOXA7, WIPF1, CDK5, RABEP2, PSEN1, B3GNT3, GAK, CEACAM21, GDI2, NBR1, PLVAP, GAB2, HIP1, RPE, RNASE3, CDC16, DGKA, SRGAP2,
LY96, CXCL1, ATG10, HSPA5, NUMBL, ARRB1, SLC38A7, SLC6A14, BDP1, GOT2, ACBD3, IQSEC1, SEPTIN1, RAB3A, A2M, MAGIX, ADCY10, CTLA4, SPHK1, ABCA1, NEDD9, MYO1D, PFKM, STX1A, PLEKHA2,
SYT7, GOLGA7, VPS33A, RAB29, SDC4, TMEM175, BDNF, RILPL2, DIAPH3, CASP8, SEPTIN5, B2M, NECTIN1, BCL2L11, SLC34A1, CLCN6, ATM, CLDN3, LRP2, CHAMP1, CASTOR1, NHLRC2, NTRK2, BLTP2, DDR1,
MTMR3, ARF4, CD53, CLCN3, ILK, RAB1A, ITGB2, EDN1, SLIT3, ATP1A4, IDO2, ABL1, LMNA, RNF103-CHMP3, CDKN2A, BAX, TARDBP, ALCAM, CTNS, CCL4, SUCLG2, KIT, DHFR, HMGB1, IL34,
APOB, APAF1, WIPI1, RAB36, SLC25A40, PLAT, TAPBP, CD300A, HOOK2, TBK1, ISG15, GBA1, CHMP4B, CLEC9A, PARD6B, ADAP2, FGF13, ITGAV, MRGPRX2, ARPC3, FGR, NME3, LGALS9, RNF7, RAB3C,
EPGN, CTNND1, MAVS, LNP1, BIRC5, GULP1, AHSG, FGFR1, TRAT1, CHMP2A, ITGAE, NCKAP1, ATP6V1A, NGFR, PSMD5, ZNF395, BCAT1, TNFRSF1A, MAPK8, TGFA, LGALS4, SELE, LRP11, ASL, SUCO,
MMP14, FASLG, PIP4P1, THBD, PTGS2, ANPEP, ERLN, PIK3C2G, CAMKK2, VPS36, GAP43, CSF3, MRC2, KLRD1, FNBP1L, ARHGAP35, EIF2AK2, PPP2R2A, CTRB1, DOCK2, VPS4B, GIPC1, ATG4D, CGAS, AP2M1,
CFTR, PI4KA, PIANP, GJA1, FGD4, SLC5A1, TCIRG1, STAT1, ABT1, STAM, SLA2, TK2, MYO9B, STX6, ELMO1, SEPTIN12, EREG, STEAP1, SELENOP, MAPK14, KRT14, SHMT1, GPT, ATP1A3, SCAMP3,
LGMN, DDX53, FCHO2, ABCC1, ACTA1, VPS28, WASHC3, CYTH4, MRPS7, ESX1, PRKCG, IRGM, CTRB2, STX2, RPS6KB2, NEK3, AXIN1, DPP7, HSPG2, SCD, HSPB3, PROC, CD300LF, ARRB2, IL3,
CSNK1E, CD1C, RASAL1, TSPAN6, PTPN23, VCP, TYROBP, DCTN1, ULK2, IL17F, PLAUR, ATG2A, OR14J1, MPZ, CLEC6A, HBEGF, NCK1, CDK1, CLTA, PIK3C2A, PKM, LCK, NAV1, WASHC5, PSAT1,
ARHGAP24, CLCN4, ALS2CL, NLRC4, LANCL1, AQP7, PLG, CDK4, EVA1A, MTHFD2, FLT3LG, PDCD6, RNASE8, ANKHD1, CEACAM5, HSPB1, ASS1, MAN2C1, PM20D1, EPHB4, RAB1B, CORO7-PAM16, NCF1, L1CAM, CT45A7

Gene set: Pinosome
A membrane-bounded, uncoated intracellular vesicle formed by the process of pinocytosis. (Gene Ontology, GO_0044352)
Link: http://amigo.geneontology.org/amigo/term/GO:0044352
